Organism: Homo sapiens
Source: ChEA3 tissue library, endocrine glands
Content: genes co-expressed with the factor in samples of this tissue

Co-expressed genes (300):
PPP1R9B, FKBP4, REP15, ALX3, SELENON, MICE, ZBTB45P1, AC027682.1, CBR3, TSSK1B, RP11-73B2.6, CYP4F25P, RP11-322E11.6, ZCCHC18, ERLEC1P1, XXBAC-BPG181B23.6, AC213203.1, RP11-204M4.2, VXN, CDK3, AC018804.6, LA16C-306E5.2, PARP4P3, RPL23AP1, RPSAP41,
CFAP99, AC090958.5, RP11-403P17.5, MMP12, AC098826.5, CDRT15, PCBP2, RP11-392E22.5, PGBD4P3, RP11-903H12.5, AC010547.9, AC093724.2, ENPP7P4, RP11-369J21.13, TTC36, RP5-905H7.10, RNF2P1, FAM236A, RP11-23J9.6, DDN, DEFB109D, ZNF705A, RP11-141C7.5, GREP1, ENPP7P3,
ZNF705EP, RP3-465N24.5, ULK4P1, RP11-27I1.4, OR2C3, PTCHD3P1, ANKRD62P1, RP11-402G3.3, XXBAC-BPG32J3.20, RP1-172N19.1, RP11-402G3.5, RP11-322N21.2, TEX21P, RP11-303G3.6, RP5-937E21.8, UGT2B17, AC243790.1, TDH, ADAM7, SAA2-SAA4, NUP210P3, PRB3, CTD-2547E10.6, AC096579.13, SERTM2,
RP11-551L14.8, TTC4P1, OR6E1P, SLC25A24P1, CXorf51B, NBPF5P, PPP1R2B, XX-FW81066F1.2, RNASE11, TP53TG3, DEFB131A, SORD2P, C5orf67, RP11-794P6.2, KRT89P, DEFB109A, DEFB109B, BMS1P3, KIAA0040, RP11-96L14.8, FXYD6-FXYD2, BP-2171C21.2, IFITM4P, RPS21P4, RP11-382B18.5,
TRBV27, RP11-495P10.10, MIPEPP3, CLDN34, PPP1R2P1, RP11-266K4.1, RPSAP65, NEURL4, RP11-343C2.7, RNY4P13, ANTXRL, CCDC179, CATSPERZ, SCAMP1, RP11-702H23.2, BMS1P21, C16orf82, PFN1P6, RP11-84A14.6, IL21, MRPL35P3, AK1, CH17-472G23.1, CALML3, LY6L,
AC023908.1, CAPN3, RP11-368M16.7, FAM90A26, ATXN3L, TMED6, MAL2, RP11-249L12.1, GS1-259H13.13, RBMY1A1, CHSY3, LMAN1L, RP11-403I13.4, FRG2KP, FAM90A2P, TRGV3, CTD-2313N18.7, HCG27, RP11-746M1.2, DCAF8L2, PPP1R2P2, PPP1R2, CH17-478G19.2, HSFY2, RP11-131M6.1,
KLRA1P, RP11-262H14.11, ADAM5, AC068279.3, RP11-645C24.4, IFNG, MT1DP, TEX12, H3-4, RP11-104H15.12, TRGV2, LDC1P, RNASE4, ASCL5, TUBA3C, CTTNBP2NL, HAUS5, PLGLB2, CTD-2285G11.1, CFAP47, C1QTNF9B, RP11-100G15.10, GUCY2C, AC131097.4, KRTAP5-2,
OR7E101P, MCHR2, LILRA3, ACOT6, MT1X, RP11-141C7.2, CLEC12B, ANG, RP11-1223D19.1, TMEM202, PRSS51, OFD1P6Y, SYNM, RP11-408E5.4, CDIPTOSP, TAS2R1, AL450992.6, ANTXRLP1, ATP8A2P1, AC007875.2, RP11-506K19.1, ENPP7P1, RP11-119D9.4, RP11-157L3.6, ATE1OSP,
OR10R2, ZBTB32, POLDIP2, RP11-55J15.2, ADGRG3, NBPF4, FIGNL2, MRPS31P4, RP11-213G2.1, RP11-403F21.4, RNASE2, CDR1, RP11-611O2.3, CST13P, ANKRD18DP, OR10R3P, RP11-250H24.2, MED28P7, AC007272.3, ULK4P2, FAM86C1P, TSSK2, RP11-456N14.6, LBX1, RP11-248C1.3,
AC005779.2, RP4-777O23.3, ZNF512, GLUD1P3, RP11-508N22.9, RP11-123K3.4, SMURF2P1, RP11-15B24.3, RP13-210D15.4, AKAP4, IGKJ2, SPINK7, TUBA3D, COCH, RP11-146B14.1, SPEM1, C6orf47, GFER, AC007228.8, GS1-600G8.4, KCNJ10, RP11-77K12.5, RP11-206L10.8, C16orf46, RP11-50E11.2,
ZNRF2P2, NUPR2, TRPC5OS, IQCF5, CYP4A26P, AC009120.3, RP11-236F9.2, DNAJB8, HCG22, AC108938.5, EIF4ENIF1, MYLK4, CADM3, GPR55, AC092573.2, H3P4, RP11-23J9.7, CCDC183, RP11-407P15.1, ALG1L2, GLUD1P2, AC092835.2, MGAM2, RP11-690I21.3, RP11-1223D19.2,
GLUD1P6, OVOL1, PRM2, RP11-672F9.1, BMS1P7, BMS1P4, CALHM6, STRCP1, ACMSD, SEC22B, AP005242.1, RP11-419C5.2, ANKRD20A2P, PDZK1P1, PFN1P10, MS4A15, PFN1P4, AGAP10P, OR5AK2, KIZ, MBL1P, RP11-96A1.4, OR6F1, IGHE, CR848007.2

Transcription factor: MAZ (MYC associated zinc finger protein)
